chromatin silencing at telomere (GO:0006348)
Drosophila melanogaster, FlyEnrichr library GO Biological Process GeneRIF

Set type: genes linked to the term through PubMed papers that mention both

Genes (9):
- cav (caravaggio)
- aub (aubergine)
- rhi (rhino)
- JIL-1 (JIL-1 kinase)
- HP6 (Heterochromatin protein 6)
- piwi (P-element induced wimpy testis)
- HP4 (Heterochromatin protein 4)
- Su(var)205 (Suppressor of variegation 205)
- pzg (putzig)
